Gene list: oxalate transmembrane transporter activity
Species: Homo sapiens
Database: Harmonizome dataset GO Molecular Function Annotations 2023
Description: Catalysis of the transfer of oxalate from one side of the membrane to the other. Oxalate, or ethanedioic acid, occurs in many plants and is highly toxic to animals. (Gene Ontology, GO_0019531)
Link: http://amigo.geneontology.org/amigo/term/GO:0019531
Set type: molecular function
Association: gene-molecular function associations from curated gene annotations
Measurement: association by literature curation

Genes (10):
SLC26A4 SLC26A10P SLC26A1 SLC26A9 SLC26A6 SLC26A7 SLC26A5 SLC26A8 SLC26A3 SLC26A2
